Organism: Homo sapiens
Source: Enrichr library Rummagene signatures
Set type: gene sets mined from supplementary tables of open-access papers
Resource: https://rummagene.com/

Labelled up (190):
AACS, AARD, ABAT, ACAT2, ADAM23, AHSP, ANTXR1, ANXA3, ART5, BCL11A, BCL11B, BHLHE40, BMP1, CASP2, CASP6, CAVIN3, CCNJL, CD40, CD63, CD83, CDHR1, CHD3, CHST8, CIRBP, CKB,
CRELD1, CSRP2, CYP26A1, CYP27A1, CYP51A1, DAZAP2, DENND2B, DPYSL2, DPYSL4, DUSP26, DUSP6, DYNC1I1, DYSF, EFEMP2, ELF3, ELK3, ENDOD1, ENO3, ETS2, FADS1, FAM171A2, FAT1, FBLN2, FERMT1, FGF17,
FMNL3, FOXD1, FRMD4A, FSTL4, GAD1, GCNT2, GHR, GJC2, GMPR, GNG12, GPR83, GPX8, GREB1, HADHB, HAS2, HEBP1, HES6, HOPX, HOXA5, HOXC10, HOXC12, HOXC13, HOXD10, HOXD12, HOXD3,
HOXD4, HP1BP3, HSD17B11, HSD17B7, IDH1, IER3, IGF1R, IGFBP2, IGFBP3, IGFBP7, IL17RD, IRF2, KCNAB3, KCP, KIF26B, KLC4, LAMP2, LIMA1, LIMCH1, LMO2, LRP12, LYPD6, LYPD6B, MAGED2, MFAP2,
MFAP4, MFSD2A, MLLT3, MSMO1, NDRG2, NES, NKD2, NOTCH3, NOTCH4, NPTX2, NUAK1, NUDT4, OCIAD2, OGFRL1, OXCT1, PALLD, PARD6G, PDIA5, PEA15, PGM2, PLEKHG2, POGK, PRR18, PTPDC1, RASA3,
RASL11B, RCAN3, RELL1, RFTN2, RHBDF1, RHOB, RIPPLY3, RNF11, RNF208, RSPO3, SALL1, SAMD14, SAMD9L, SCARA5, SEMA3F, SEMA5B, SERF1A, SERF1B, SERPINF1, SH3PXD2B, SHISA2, SLC19A2, SLC1A4, SLC2A6, SLC39A6,
SLC4A1, SMOX, SMUG1, SMYD2, SOCS2, SPOCK2, SPSB1, SREBF2, STAT3, STK38L, SULF2, SUSD4, SV2B, SYAP1, SYDE1, TAPT1, TBXT, TCF15, TCF4, TDRD7, TDRKH, TENM4, TGFBI, TIMP2, TMEM50B,
TMEM98, TOB1, TPM1, TRIB2, TRPS1, TSPAN7, TUBA1A, TULP4, TXNIP, VEGFC, VSTM2B, WHRN, WNT5A, ZEB1, ZKSCAN1

Set: PMC8260230-elife-64819-supp4.xlsx-Early Late Vs Wymeersch 2019-DEGs Down In E8 5 NSB DEGs Up In E10 5 CNH
Study: PMC8260230
